GO term: NuA4 histone acetyltransferase complex
Species: Xenopus tropicalis
Database: Gene Ontology annotations
Description: A complex having histone acetylase activity on chromatin, as well as ATPase, DNA helicase and structural DNA binding activities. The complex is thought to be involved in double-strand DNA break repair. Subunits of the human complex include HTATIP/TIP60, TRRAP, RUVBL1, BUVBL2, beta-actin and BAF53/ACTL6A. In yeast, the complex has 13 subunits, including the catalytic subunit Esa1 (homologous to human Tip60).
Identifier: GO:0035267
Synonyms: TIP60 histone acetylase complex; TIP60 histone acetyltransferase complex
Parent terms: is a H4/H2A histone acetyltransferase complex
Aspect: cellular component
Evidence codes: IBA biological aspect of ancestor; IEA electronic annotation; ISS sequence or structural similarity

Genes annotated directly (2):
- mbtd1 (mbt domain containing 1): part of, ISS
- meaf6 (MYST/Esa1-associated factor 6): part of, ISS; IEA

Genes annotated directly: part of, IEA; IBA (7):
epc2, LOC100145162, mrgbp, dmap1, ep400, epc1, ing3

Genes annotated directly: part of, IBA (11):
actg1 actl6a actl6b brd8 kat5 kat8 morf4l1 ruvbl1 ruvbl2 trrap yeats2
